Set: CORL279
Species: Homo sapiens
Database: Harmonizome dataset CCLE Cell Line Gene Expression Profiles
Description: disease: carcinoma, small cell (Cell Line Ontology, CLO_0002589)
Set type: cell line
Association: gene-cell line associations by differential expression of gene across cell lines
Measurement: gene expression by microarray

High expression (749):
NEUROD1, CDH12, KCNK17, CHODL, ZNF385C, MYT1, KCNQ2, TENT4A, TLE2, FAM91A1, NEUROD4, BARHL1, SCGN, MARCHF6, DHX57, BTG3, DNAJC6, FOXG1, PTPN5, RFX2, HEPACAM2, VPS50, PRDM13, TERF2IP, SPMAP2,
PODXL2, NDRG4, RGS16, ELAVL2, CRYBG3, ASIC1, LRRC42, PFN2, SYNPR, DPYSL5, TRIM45, PKN1, GNPDA2, SSBP3, ELAVL1, CPLX1, C2CD4C, SLC17A6, FAM181B, MIR7-3HG, CADPS, KCTD13, RAB3A, PHYHIP, MAP2,
ELAVL3, TMEM145, GABARAPL2, ZNF516, RAB11B, RAB2B, TTTY15, GAREM1, EPHX3, NPTXR, PLEKHH2, OXCT1, PPP1R17, PDXP, ABR, LPL, OPRK1, PLCXD3, LRRTM1, SEZ6L, NHLH2, KANK4, CRHR2, TRIM54, BPIFC,
BRSK2, BTBD17, RIPPLY3, NHLH1, GNAS, TMEM63C, CABP7, ODF2L, MAST1, ETV1, PPFIA2, KCNJ6, ADCYAP1R1, MAP6D1, CNOT1, CRYBB2P1, GSK3B, INSM1, PTMS, ESYT1, ATG9B, PLAAT1, TMEM178A, GOT2, MEX3D,
ATP8A1, KIF5C, KIF1A, MAPT, YWHAE, PPM1E, SYN3, SLC7A14, VXN, EPHA8, GPR26, CPLX3, CACNA1E, CRISP2, RFX6, TMEM196, SYN1, NECAB1, SLC6A3, BLMH, STXBP5L, PCSK1, BTBD2, KDM1A, REEP1,
GDI1, YEATS2, HLTF, FLJ22184, RADX, REC8, RGS11, USP45, MSI1, PLSCR2, CDK5R1, DISP1, HSF2, TUBA1B, PCDH8, ANO8, SEPTIN3, UMODL1, PAX4, TNPO2, SF3A2, FAM184A, GARNL3, BRSK1, SIAH3,
YPEL2, ARHGEF9, DLX5, TBC1D24, FSD1, KDM6B, ZNF580, MEIOC, CRMP1, GRIK5, SYP, MTURN, TXNRD3, DLX6, HNRNPUL1, RGS4, NEUROD2, HPCA, HMGCLL1, TBR1, LINC01558, CDHR3, PIN1, SEC16B, SLC29A4,
CRABP1, MEP1B, MYO1D, MARCHF11, EEIG2, IQCB1, LEPR, CBFA2T2, TXNDC16, LRP5L, TTC3, PRSS53, TPPP, GBA3, FRS3, UNC13B, GNG2, USP9Y, PRPH2, SYCE2, PGAM2, ABHD10, STK39, UNC13A, CFAP276,
BRS3, SEC14L5, CELF4, KHSRP, KDM1B, ANO4, CRYBA2, CSNK1E, PIAS2, TLCD3B, CD200, TUBA1C, GABRG1, ACLY, RPA2, MAPRE3, CCDC88A, PCSK2, PNMA2, CHGA, GCH1, TM2D3, ASIC3, RIBC2, MTA1,
SEZ6, C1QTNF3, TAC3, MARK1, DLK1, RAPGEF5, NKX2-2, FAM222A, KISS1R, SLC30A8, DZIP3, TAGLN3, LMO1, GAD2, ERICH3, GRIK1, GCA, LINC00588, GNAO1, UNC5A, SRD5A1, ECRG4, SKP2, RAI14, VAV2,
BTN1A1, FAM161A, RBBP8, NFIA, OCRL, PKIB, STXBP1, KCNA4, NT5M, POLR2E, AK5, NGB, MED25, GPR12, FEV, ANK2, RAB26, ELAPOR1, KLHL32, CCDC39, LOC441179, C17orf100, HECTD3, CACTIN, TECPR1,
CPB1, PRKCI, SULT4A1, SSTR2, MARCKSL1, CATSPERT, FAM162A, SLC25A53, IL12RB2, NKX2-1, CHD7, HTATSF1, LPGAT1, SIPA1L3, ERO1B, ST18, OPA1, SLN, CYP2E1, KALRN, ABTB1, CC2D1A, RXYLT1, KIT, ATPSCKMT,
RAPGEF4, PRMT8, PCP4, THSD7B, HOXD13, TDH, STX1A, SPTB, KCNMB2, GPBAR1, CDK8, OTULINL, SLC6A15, MEST, LHX6, AMPH, TMEM132E, TRIM9, MTMR7, CSRNP3, CACNA1B, GALNT16, MGC2889, ISLR2, RTN2,
CEP126, TMEM97, LOC100506827, PUM1, CTXN1, AQP4, GNG4, CDC34, KHDRBS2, CFAP96, LOC401176, RANBP3, DGCR5, RNPS1, PAK3, C1QL1, PTOV1, CBX8, PTPRN, TMEM74, SYT6, LINC00184, NEUROD6, MYO3A, CBLN2,
LIFR, PDE6C, IQCN, CHST8, DUSP23, KCNV1, FRAS1, INO80E, CACNA1F, DHX40, KDM4B, SMARCA4, SPINDOC, GRIK3, KLHL2, DLX3, ATP13A4, OLIG1, POU3F4, NKAIN1, CALM1, DGKB, JUND, RTBDN, WDFY3-AS2,
ABCC8, WNT16, ZBTB35, DSCAM, GPR88, SRRM4, CRH, CLCA1, RGS9, KIF17, FAM221A, CCDC14, GRIA1, UBE2QL1, HUNK, NIPSNAP1, RPRM, GAS2L3, MAP2K2, SYNGR4, DPP10, CAMK2N2, PTPRU, HEY2, CHRNA1,
RAB3C, CDK5R2, TRIP13, DNM1, ACSS3, SLFN13, CER1, ASGR2, CNR1, BASP1, DDX25, PTPRS, CXXC4, CDH10, NPPC, CD1E, CAMK2B, STRN4, SLC26A8, PTPRT, HAGH, ELAVL4, GAP43, NSMF, TRIO,
LNPK, ADAMTSL2, MARCKS, NAV1, FYN, ANO5, SLC26A10P, MPND, YBX2, SDK1, INA, RETREG1, COCH, APLP1, LOC646903, PPFIA4, ST8SIA5, IGFBP2, DTNA, ADCYAP1, BSN, BAZ2B, RNASEH2A, DLG2, ADCY2,
SHC2, CAND1, SERPINI2, NTNG2, AGAP1, ELAPOR2, SERPINI1, KDM7A, BRD9, TLE6, SVIP, PLPPR5, NPPA, DUSP8, PRPH, KCNIP4, ARHGAP33, SYT4, PRRC2B, ZNF395, ST7, GNG8, CEP41, WNK3, GRIP1,
DCAF15, CNTN1, ANKS1A, RCOR2, DNAJC12, MAZ, ACVR1C, LHX3, RPL36, KDM3A, GOLPH3, SGPP2, DNAH2, FEM1A, DKFZP586I1420, IGSF11, CEP72, PHF14, ISL1, LEFTY2, FAM219A, LOC100506548, TULP4, HDAC2, WDR49,
RASD1, CDKN2C, ADCY1, DOC2A, ZDBF2, ARX, NSUN7, LHX2, DRD2, SLC8A2, BAALC, SLC25A36, PAFAH1B1, ZCWPW1, C2CD5, LOC283731, WDR70, KCNA1, NUP155, CLVS1, PPP1R21, G2E3, C11orf87, MIER2, COL9A1,
EML6, DIPK2A, TBPL1, IGSF10, CHGB, LGR6, KCTD3, FOXN2, PTGES3, DPYSL2, POLR3D, ATP6V1B2, DTX3, CACNA1C, GKAP1, FAM184B, KCNK10, C1orf115, RAP1GAP, PPP2R1A, PAGE1, EML5, ENO2, HAND1, DACH2,
OLFM3, MPO, SETD6, RBM10, CAMKV, RAB3D, LHX9, LSM7, HECTD4, SNAP91, EVL, GREB1L, COBL, KIF19, VWA5B1, HK2, RAPGEFL1, ARK2C, WNT4, FZD3, LOC440981, ZBTB21, PACRG, ILF3, FOXP4,
TRMT9B, APOBEC2, FOXJ3, ZNF292, ATG4D, SLC35D3, KLC1, UGT8, TSHR, IGSF21, PCLO, FRMPD1, GABBR2, PKD1, LOC730101, SNAP25, LGI1, RICTOR, SCN3A, ATP1A3, POU6F1, ZNF266, L3MBTL4, KLHL35, FBXL16,
PRKD1, MAP1S, RELN, SRCIN1, NPC1L1, FRZB, ODAD3, TSPAN13, LOC100505920, MYC, LRRTM2, DYNC1I1, FAM182B, DCX, LRRC4, NTS, CARM1, LMO3, GLS2, DDHD2, SNN, ANKH, SNTG2, NRSN2, ZNF358,
RALGAPA1, SLC18A1, GAREM2, STMN2, LOC284648, SGTA, ERI3, DDX11, DCAF12L2, PTBP1, PLPPR2, TTC33, ALPL, ENPP1, CDKN1C, NAPB, NPW, PDE4C, PDE2A, SMARCD1, MEOX2, RGS17, DYDC2, CNTNAP2, TRPC1,
TIAM1, FANCF, DCHS1, SAMD1, SPPL2B, BAALC-AS2, NAP1L3, USP11, ANKRD65, PLEKHG4B, KLF11, FHOD3, GRIN2C, FOXP2, CHD6, ENPP2, RPH3AL, VWDE, EXTL3, MBD3, FBXO21, NIPBL, ADAMTS18, CPLX2, PPDPFL,
NUP205, CFDP1, SLC26A4, TCEAL2, JAKMIP1, LMNB2, CHN2, C7, RPS6KL1, ADNP, REV3L, NOL4, SMIM11, NDST3, CNTN2, GCDH, PRL, ATCAY, C14orf132, LRRC7, SNHG28, MS4A8, PEMT, NOS1AP, EXD2,
ZNF254, CCDC124, CACNA2D1, DLL3, NRXN1, XPO7, KCND2, C7orf33, RAD1, CDON, PABPC5, GPR155, RIPPLY2, CIRBP, SRPK3, NEB, AGR3, BDKRB2, EYA4, KCNE1, ACYP1, PEG10, VEZF1, SLC35E4, ANKEF1,
GINS3, CUL4B, RGS7BP, ATOH7, TTN, QRFPR, MAGI2, TMEM198, KCNB2, SERGEF, CPM, PLPPR1, BHLHE22, GFRA2, CHCHD6, MANEAL, ZFHX2, NRSN1, DUSP10, DROSHA, ADD2, SAXO5, RUBCN, PTP4A3

Low expression (1608):
SOHLH1, LOC284395, MTUS2, ZNF319, HIPK4, VIPR2, DPH3P1, D21S2088E, EOMES, VPS18, RET, TCAP, ATP6V1G1, CWH43, CX3CL1, POM121L2, KCNQ1, KLK13, GLB1L, FAM9A, PABPC1L2B, KRTAP8-1, COL18A1-AS1, GIMAP1, NCKAP1L,
ELF5, GUCY2D, MFSD6L, NPBWR1, LINC00466, ICOSLG, AFP, ZDHHC3, LCE1B, NODAL, CD93, ZBTB37, TRAV16, IKZF1, TRABD2A, OR51M1, HTR1F, ADAM20, SAR1B, GPR15LG, WHAMM, COLEC10, PRKCB, SCYL1, S1PR3,
CDAN1, SLC6A2, CSF1, BMX, ADGRF1, RARB, KCNE5, FMO3, SECTM1, COLEC12, LRRC2, DPPA4, CDC23, SULT1E1, FAXDC2, LAMA2, CAPZA3, OR2F2, WNT7A, H6PD, CCDC87, CES3, CCDC116, DQX1, SCP2D1,
CCL13, LOC100505853, PCDHGC4, LINC00445, CATSPER3, CXCL12, AACSP1, CYTH4, USH1G, TNFSF18, ITGB3, WNT2, CD38, TMEM184C, ACTL7A, AAA1, ZFP36L1, RMDN3, REC114, MKX, NLRP13, BAHCC1, CABP5, N4BP1, LINC00862,
RASL10A, LOC441025, IGHD, WT1-AS, TSLIG2, IL33R, OFCC1, ARSB, DPY19L1, DGKI, IL4, PRKCE, OR2H1, PML, PRLR, CA1, GJB5, SLC2A9, MIA2, KLF8, HPYR1, RNF121, DGKQ, B4GALNT3, TNFAIP6,
HAS1, TPSG1, OR10A3, A4GNT, POU2AF2, TUT7, GCOM1, LOC340074, NTRK3, TRMO, TMEM127, FGD5, HLA-E, HEPH, EDNRB, CCN4, RGSL1, MAGI1-IT1, CRYL1, ERVV-1, ASB16, LOC257396, SLA, FAM187B, GALNT17,
GYG2, FMO4, TLR6, SLC28A2, MRAP, IL10, MED7, CXCL5, SERTAD1, ALOX15B, SLC30A1, TRPC3, WNT10A, MAT2B, ZSCAN20, AAGAB, DELE1, VWF, PARP3, ZNF418, PLEKHO2, OR5AK4P, SLC34A3, RAB35, FITM2,
SLC38A9, EQTN, KRT2, ANKRD19P, HNF4A, FMO2, SLC10A3, CLDN2, ZNF575, SPATA4, VPS26A, IGHV1-69, LY6G6F, CLPX, CDKN2A-AS1, AKAP7, ABCC9, SLC10A7, LOC731424, ADAD2, ZBTB12, LOC286059, GPR55, GPR75, LOC100130950,
PCDHGA9, NUTM1, DKFZp451B082, SEC24B-AS1, LINC00458, KRT82, GLYATL2, IFNA1, LOC100131691, DNAJB12, ST6GALNAC1, PRDM10-DT, PGLYRP1, GNAT2, TAS2R3, SIRPG, LOC100506271, HAUS2, UTP15, FANCD2OS, DKFZP434J0226, FPR1, MIR4500HG, TLR8, ASPG,
ZNF217, LOC285847, SLC6A13, TAS2R41, LOC100652911, KRT5, SPMIP8, NSMCE2, HPSE2, RNF14, ZNF582, NXNL1, ARAP3, PCARE, FLJ32790, CYP3A43, PI3, ACE2, CHAT, PEAK1, SERPINB7, MBD3L1, CSH2, FAM13A-AS1, AGFG2,
C6orf47, EDNRA, SPCS3, SNX33, NIPA2, PURA, LST1, TFF2, RMDN2, NHEG1, MS4A2, SLITRK4, CPA1, TAAR5, LOC100507391, ACOT9, FIGLA, AVPR1A, ACY3, HHATL, MRPL43, MAGEB4, OR2B6, PCDH19, ESR1,
IGIP, LSM11, NPBWR2, ASB10, OR51B2, PLP1, ULK4, AZGP1P1, UBAP1L, HVCN1, SPSB2, TEX22, H2BC3, PNLIP, DNAJC9-AS1, TNFRSF8, TTLL11, TBXT, PDZD2, CCDC42, F9, LOC100506374, LORICRIN, MAP3K10, CLEC7A,
MICA, CCRL2, MS4A1, DENND10P1, HLA-G, UTP3, SLC34A1, CNTN5, FAF2, DTWD2, NINJ1, LOC100133461, PCDHB1, RFTN2, PAOX, PLK5, SSR4P1, OPN1SW, CLEC1B, RNASEH2B, ZNF771, OR7C2, CR1, LOC574538, ABCC11,
DPT, CHP2, TAS2R13, ZBTB42, VTI1A, MAGEC1, B4GALNT2, CSPG4, ELSPBP1, TBX20, MSRA, TMEM140, OR4D1, CDC20B, TBC1D10C, ABCB5, RUFY1, PRF1, CD28, RGS18, TPRXL, CNR2, LOC100506870, TEX12, ECD,
MYOM3, IDNK, AVEN, LOC100506675, COL11A1, IDUA, C8orf34, ARSF, PCDH12, ART3, SULT2A1, CA14, SIGLEC6, GNAL, BCL2L15, PSAPL1, NLRP3, ASIP, H4C8, GRM6, RHOJ, CAPN8, RUBCNL, HSD11B1, TRIM8,
COL26A1, ATXN1L, RNF39, JADE2, HNF1B, PAX7, C9orf43, PKD1L2, RPA4, SLC12A3, HOXC5, GARIN5B, CDC42BPG, LYPD4, TVP23C, SLC7A7, IL12RB1, ZNF19, TMEM62, COL5A1, CLRN3, DIPK1C, UTS2R, RIPK3, SPATA31F2P,
IGFL2, PGBD3, KIF16B, KCNQ3, TIRAP, HS3ST3B1, REST, THOC7, LINC02381, KCNJ15, C22orf23, SIRPA, XIST, ADAMTSL3, THAP3, PNLIPRP1, SLC39A5, SAR1A, CYP3A7, CTDSP1, IFT27, EGFLAM, SIAE, SRF, PHAX,
OLFM1, FOXC1, MIR3936HG, AMZ1, SERF2, ZFPM2, MYO1F, CFAP54, IQSEC2, SERPIND1, APOM, POU5F2, PRR5L, IRF5, WDR73, PKHD1, MAGEB3, LOC100506813, MPZL2, COL11A2, CMTM5, CNEP1R1, HARBI1, DSCR10, MGC15885,
ZIM2, DIO2, CAPN5, TLR10, FGD2, MRPL35, TNS4, AJAP1, ACAN, DNAH6, YIPF5, MSH4, ASIC5, BRD8, PCSK6, LMOD1, ADGRE5, GH1, TAS1R1, RSU1, FLJ25758, OAF, LOC100506047, ADGRE2, HRCT1,
ZCCHC9, ADCY6, ADAMTS15, CD300LG, STAB1, SERPINA9, GUCA1A, DNAAF1, SPATA31D1, RNF169, EHD1, DPP8, OR5P3, MLANA, OTUD4, TMPRSS2, SVEP1, GAS1, WT1, DCUN1D3, SSTR3, ERAP1, IRAK2, SLC24A1, SOX15,
VPS9D1, CMKLR1, NKAIN4, IFNA21, HGD, PITPNM1, HEXIM1, NAT1, FGFR3, PTPN7, APOA2, MID2, MYLK4, CERS3, ARR3, PSG9, SLFNL1, FBXO22, CSRP3, DMRTB1, RPP14, HYDIN, GPR18, CDX1, DNAJC3,
LOC100507156, CXCL9, PLAC4, ERGIC1, NLRP8, FBP2, LYZL6, LOC100505515, PLEK, RPL13P5, CIDEC, LY6G6C, KCNE4, LOC100506895, ALX4, CACNG7, FAH, EYS, HABP2, DRC7, NME6, LOC100505851, KLLN, FYB2, LY9,
PODNL1, SLAMF7, DLGAP2, PPP4R1L, BCCIP, RTP1, ADRA1A, ZNF641, GGT5, MS4A3, SERPINC1, FABP4, NPR3, NAALAD2, GATA1, TBC1D21, UBLCP1, SPEF2, MIIP, ECSCR, SLC7A8, STK10, DDX19A, IL23R, CPB2,
ADARB2-AS1, CACNG2, GAL3ST1, PLA2R1, CCN5, CD200R1, LINC00304, TAAR9, PPP1R1A, TIAL1, SEC24B, IDO1, HAPLN1, PTPRB, GDF5, TMED6, SH2D1A, WBP1L, OR2L2, CDH23, CST9, CDSN, FER1L5, PLEKHB2, CHRM1,
TRBV7-3, LOC145783, TEX264, A2M, PTCH1, LOC100505784, LOC100505650, ACP4, TTR, LAMA3, TRAJ41, TEX14, ZNF667, CREG1, FERD3L, UTP4, ETF1, C1orf174, PIP5K1B, HBB, BMP7, TNFRSF10C, LOC100507654, ERCC6, WFIKKN1,
UNC5C, C11orf68, PDE10A, SCARA5, GBP5, TRPV3, ANKRD40CL, FGF14-IT1, POM121L12, KIAA1217, NXT2, UROS, HCLS1, PDZD9, LOC100507480, KLK4, DOK3, ADAD1, TFEC, OR1J2, LAIR2, LOC100505498, HAR1A, OR5E1P, DLEU2,
ERBIN, CLPS, GRIA3, C3P1, MMD2, PRSS33, EPS8L3, CNNM2, ZNF473CR, UTP14C, DLEC1, UGT3A1, SMOX, SPRY3, ERBB2, DNAAF8, TMEM221, NLRP9, M1AP, NOL9, LAP3, FREY1, FOLH1, UBIAD1, LDAF1,
CIMIP2B, TEKT1, FADD, STAB2, PIEZO2, IDE, KLF15, CBR3-AS1, OR2L1P, SMCO3, CD3D, PGC, FUT6, P2RY2, ORAI1, CLDN17, SLC3A1, LINC01561, IP6K3, NDUFAF1, RPUSD2, KCNE3, RBSN, BTBD16, ZDHHC7,
DMBT1, GARIN1B, TRIM10, LBP, MED18, FXYD4, DYSF, LRRC32, FILIP1, ZAN, PIGB, C16orf46, TMEM217, CDYL2, C11orf86, CAV3, LMAN1L, LOC440173, MAPK9, PKLR, CIB4, GJB3, STIMATE, WHRN, IL17RC,
LINC00173, ZPBP2, PLAC8L1, NCOA4, MAPDA, SLC31A1, UBXN2A, SP100, MMRN1, LINC00310, PAN3-AS1, ZNRF4, LINC01555, AQP8, SLC30A4, KRT77, OR2F1, OR14J1, CLIC5, TEKTL1, KY, CENPS, MROH2A, KRTAP13-1, APOF,
ISLR, LDHAL6A, RARG, CCL22, ADAM18, CCNDBP1, CLK4, RASGEF1A, KRTAP4-3, LOC729164, CYS1, BTNL3, CHRM5, TINAG, UGGT1, TCP11, PLEKHG7, SP110, LEF1, RBM22, ZPLD1, ORM1, IL2RG, INO80, LOC388692,
FLJ31104, GPR52, VSTM4, C10orf67, TESPA1, FATE1, WFDC3, PRR9, TREX2, LOC255654, RPL10, IPO11, TPSAB1, PLAAT5, DRICH1, PCDHB15, SNORA74A, ANAPC4, LOC401134, TTC1, PPP1R27, PDCD1LG2, SCARF1, ALG10, PDE7B,
LOC100271832, FAM221B, OR8B8, CDC16, DOK7, TNFSF15, SERPINA7, SRA1, ETV5, DNAJB14, SPIB, ABRAXAS2, SERINC5, OR51B6, RASL12, PGBD4, DPP6, PRDX6, LGALS4, FLJ37035, LOC285819, TCTN3, FRMD1, NHERF4, EDAR,
HOTAIR, NT5C1B, ADAM28, SLC61A1, NLRC4, TIPARP-AS1, LOC100506882, KNDC1, SPATC1, ETFBKMT, BDNF-AS, C11orf42, TEC, CLEC4M, ODAD2, SKIC8, CHCHD1, CACNA1I, PNLIPRP2, CASQ2, FMO1, ZFP42, SYCP1, VSTM1, DIPK2B,
TRPC4, PRG3, BICD2, CYSLTR1, ADAM8, TEX11, LINC00523, IKBKE, LINC02873, OBP2A, APLNR, PI4K2A, EXOC3L2, OR51B5, IGHM, LOC200772, PIGR, MS4A6A, TK2, DNAI2, LOC100506107, SLC5A1, MRGPRX4, GPX5, MRGPRG-AS1,
RALB, CST7, LOC100506585, JMJD7, HOXC11, IZUMO4, ADK, GRIN2A, PRAC2, PRDM16, SAMD14, FKBPL, LRRC57, DHX32, FCER1G, PGM5, ADGRG3, LOC148413, EHBP1L1, CYP26B1, GPR21, XAGE3, NIP7, KAT2B, ARL8B,
DAPP1, TNR, LOC100506489, CEP43, TMEM119, S1PR5, IL1B, MRPS10, SCGB1D1, R3HDML, LOC100506834, DCST2, CIRBP-AS1, KLK8, GLIS3-AS1, OR8D1, DNASE2B, NMRAL2P, PLCD1, LMAN2, ZNF592, NAA11, TMEM167A, OTUD1, PCDHGA10,
ZNF101, RP1, NFKBIE, RNF17, ADAMTS12, ITGA5, HPGDS, HLA-DOA, APOA5, MIR1-1HG, PRAMEF12, GRM7, SAT1, ANKRD34C, CIAO2A, TMED9, LINC00293, KCNA7, EMCN, RP1L1, TLR8-AS1, PKD1L1-AS1, LINC00309, CLN5, NDST1,
LOC339975, CTNNA3, CD3G, HCG9, LCN2, CCNYL2, LINC02875, MTMR14, EMC7, LATS2, MMP13, EVA1B, PPY, CIROZ, CD27, RRAGC, MTHFR, ZNF831, CBLL2, FMO5, SLC25A26, THPO, FAM169BP, PRODH, CTSW,
LOC149373, TMPRSS11D, EGR3, TMEM208, TAS2R1, PEG3, DNAJC25, MR1, IER3, SLMAP, CD9, DEFA6, CALN1, MYL5, LOC100506405, LINC00619, C11orf16, NFAT5, PPP3R2, AMBN, CEACAM3, CECR3, GJD3, MUL1, SPRR2G,
LOC100506331, RASGRP4, GAB4, ACTL9, LOC100505564, HEATR3, ATP8B3, YWHAH-AS1, HAPLN3, KLHL18, SLC17A2, HPD, LCNL1, GPR37L1, BCO1, P2RX2, MIR23AHG, POLN, NEURL3, IL18RAP, KRTAP10-11, REG1A, SLAMF1, GREM1, WDR64,
LINC00687, RBIS, NRBF2, PRSS30P, DAOA, PLA2G15, MCTP1, NR2E3, LOC100507351, RNF139, ITGA10, NQO2, NDRG2, SLC67A1-AS, ZMYM5, DHRS9, RALGPS2, ANXA2R, RFT1, STAG1, CARINH, CLEC3B, CASTOR1, PTHLH, WFDC11,
PKNOX2, SLC22A8, AQP10, LIN54, ABTB2, ADA, DHX29, TRIM21, IHO1, MIR22HG, TOR1AIP2, MRGPRX2, RXRA, POLD4, BNIPL, NKAIN3, CNBD1, KIF2B, OGFOD1, NEAT1, HBG2, SMAD3, ZCCHC10, GUCA1B, SEMA4A,
CCDC81, MTNR1B, LOC729506, MAGEA11, INS, GABRG3, FAM13B, CDK15, INTS11, SERPINB8, ELF1, KIF25-AS1, SHANK2-AS3, LINC01550, NQO1, MROH2B, ALAD, LPAL2, CCDC3, NOX3, LHCGR, OR51I1, SLC8B1, TMEM63A, EIF1AD,
ANKRD31, C15orf32, RAET1E, KRTAP11-1, RALYL, VAMP1, LILRA2, FBXL3, LINC03122, LOC284561, SELL, NPIPB15, BCL3, HES2, SGO1, TRPM7, BLOC1S4, FKBP15, EXD1, PPP4R2, MYCN, CYP2A13, NXPE1, EHF, TTC29,
PTK2B, PAX3, AR, CDC42EP1, VWA5A, MYOZ3, COL7A1, TFAP2C, FAM181A, CCDC66, NCR2, HDAC3, TFDP3, ITGB5, OR7A5, PTCHD1, TRAV24, ZNF438, DAW1, ALG5, PDHA2, FAM53C, HNMT, IPPK, ITIH3,
EDC4, TMEM138, OR6A2, SP140, PRKAG1, S100G, ATP10A, SPATA31H1, C4BPA, TNMD, MYOC, PDYN, HDAC11, ZC3H12A, IGLON5, NPHS2, VNN2, PRDM9, HTRA4, POLE4, SLC4A1, CPLANE2, FNDC1, GSG1L, GLIS1,
ADRA1B, CYP4B1, LOC286190, NDST2, GAS7, LIMD1, EMC4, PLA2G2D, TMEM72-AS1, MAGEE2, LASP1, KRT74, TGM2, SLC39A8, SYNE3, DECR1, ENTPD1, MMP21, BNIP2, FBXL17, HLA-DRB6, TLL1, BNC1, CCDC174, SLC31A2,
LINC00545, ASCL3, IGSF6, MOS, DNAJC27-AS1, H4C6, TMEM14C, NR6A1, WAPL, SPSB1, ADGRA1, LILRA5, POU5F1P3, PSMB9, IL20, HPS6, SLC35G3, CTLA4, GAS8-AS1, APOL3, ZNF778, CHI3L1, PLIN3, H2AP, CST5,
GABRQ, VNN3P, MTG2, SH3BGRL, CYP2C18, TCAIM, ITGB2, EOGT, PDCD7, SYS1, SPTA1, SEC11A, CACNA2D3, BCAR4, TSGA10IP, C6orf58, MAP1LC3C, PTCD2, HS3ST4, LRRN4CL, LOC154872, KPLCE, YIPF4, PP14571, FBXO2,
TMEM266, LINC00326, TPRG1L, ANKRD26P3, CCR5, IFITM2, ZCCHC24, PHF7, F13A1, GZMM, NTSR2, KIN, CLIC1, SLCO2B1, CCR2, IL22, RPS6KA4, DZIP1L, TST, CHCHD4, PBOV1, LOC286083, SLC22A7, GFRA4, CRHBP,
KAZALD1, LYSMD3, VSIG4, PLEKHM1, PART1, SYT16, MRPL1, OVOL3, CES2, DCST1, SAMD15, SEC24A, IFNL2, LINC02909, GATA4, HFE, NPY5R, FBXO40, MUSK, NBN, SEC23IP, CYP27C1, TMCO4, PURB, BTLA,
LOC339807, IL40, IRAG1, MDGA2, NLGN3, ANAPC10, ANG, RAPGEF3, PHF24, HLA-F-AS1, LOC151174, TNFRSF10B, PSKH2, ZNF350, C1QTNF1, MAPKBP1, ANKRD22, CRP, CMC1, SNX1, CFAP206, KRTAP1-5, RER1, LAIR1, PPIL1,
LOC100507600, CLEC12B, CD96, C3orf49, LMNTD2, LUZP4, SAA3P, STKLD1, MCFD2, NRGN, AGRP, GPR15, COL6A2, FPR2, TAF7, SLC36A1, KLHL40, SERPINB4, GSTM5, YAP1, SAXO1, PDIA3, SCAMP3, SPTLC3, BTBD8,
PGLYRP3, ZMYND10, CENPN, FGF3, SLC25A16, NAF1, PRODH2, TNFRSF1A, MYCT1, SLC13A3, ATXN1, PRSS54, SLC11A1, TRDC, SACK1A, ZFYVE19, TADA2B, ZNF442, RIOK2, BCL2L14, SLC22A14, PTGS2, MICB, PKD2L2, ESX1,
CSF2RA, VSIG1, DSC1, KRT85, CCDC60, ADORA3, CHRNA9, PCDHGB7, BPIFB6, MRPL50, SPRR3, CYP1A1, LOC339666, SAG, TREML1, HEMK1, CYSRT1, NRAP, EMC3, TRAV21, CRYBB2, IMP3, ABRA, OASL, AGFG1,
RAB3IL1, MARCO, WDR41, MMP17, LRRC43, NDP, LINC00479, IRF4, P3H2, ZNF503, UNC50, TRIM5, DOCK5, LINC00290, TREML3P, KRTAP17-1, MGAT1, LOC100505715, OR1I1, CCL18, E2F4, PCDHGB5, DRC4, ANGPT4, TMEM207,
A1BG, CASP7, WFDC8, LOC284080, WNT3, CFAP46, MCF2, ACAA1, LOC100127974, SCUBE2, RPL13AP17, MAP2K5, NUFIP1, CYGB, GPT, SOX3, GPR34, CASC2, IAPP, SLC23A1, CYP20A1, GRIN2B, ARHGAP23, XGY2, GSTCD,
C20orf202, GCGR, NPHS1, RARA, ADGRE1, C10orf55, PHETA1, IBA57, DISC1, PTGFR, TEX101, CREBRF, SLCO6A1, MRPL57, KRTAP4-4, SLC25A2, KCNJ13, PSMD9, JAM2, LUZP2, ITGA11, FOXJ2, FOXF2, RIPK2, DHRS12,
TRBV10-2, IGLV7-43, SUCLG2, PTGIR, FUT7, OSER1, CLVS2, FLT3, CELA3A, EBF2, CPTP, DIAPH2, LOC100129098, ABI3, MILR1, FMNL1, SCML4, SFRP2, TEAD2, LINC00543, DPH3, PTAFR, CSNK1G2-AS1, LOC100130331, IDI2,
TJP2, TKTL1, PLCG2, APOB, TMEM245, LACTB, LINC00317, KRT6C, NEK11, TRPC2, ALDH3B2, OR2W1, GJA10, NPY4R, SPTLC1, ITLN1, KLHL34, FCAR, SERPINA1, PROKR2, VWA7, CARD10, PRSS37, GLUD2, NHLRC4,
MUC13, PCDHAC1, RFPL3, MMP3, CROT, HIGD1B, HCN4, IDI2-AS1, CDX4, HCG27, EEF1D, MRPL20, CDC42SE1, MAGEB1, PAX2, LINC00901, DAZL, CD4, ARIH1, CFAP299, BMP5, LTF, CLEC4E, RILPL2, FAM151A,
TBX10, NFE2, ATG10, PGGT1B, GPATCH2, LY6D, SPRY4, GNLY, ARSD, B4GALT7, FBXL5, TMEM87A, TNFSF12, CTAGE11P, SECISBP2L, BBS12, TTTY12, BRWD1-AS1, NR3C2, INTS14, IL3, GAGE1, ENTPD7, ANKFN1, MALT1,
LOC100507330, IL19, DHH, ITGB6, ETV4, LTO1, RWDD3, LOC646268, PPM1K, CSN1S2AP, SERPINA4, KRT17, TTTY10, ACBD5, TBX2, C1orf54, INSL6, GUCA2B, TRIM41, SIL1, IFNAR1, STPG2, LINC00208, TP53BP1, PGK2,
LOC100652824, RUNX1, SYT15, ALAS2, PIGC, WWC2-AS2, RNF186, FBXL21P
